microRNA set: acute inflammatory response
Species: Homo sapiens
Database: miEAA, miRPathDB GO Biological process mature

microRNAs (3):
- hsa-miR-451a
- hsa-miR-126-3p
- hsa-miR-223-3p
